peptidyl-proline 4-dioxygenase activity (GO:0031545)
Caenorhabditis elegans, WormEnrichr library Coexpression Predicted GO Molecular Function 2018

Set type: genes predicted for the term from their co-expression with genes already linked to it

Genes (130):
- pan-1 (P-granule-associated novel protein 1)
- inx-15 (Innexin)
- srf-3 (UDP-galactose/UDP-N-acetylglucosamine transporter srf-3)
- F14B4.1 (EGF-like domain-containing protein)
- chw-1 (CHp/Wrch Rho-like protein homolog)
- egl-46 (Transcription factor egl-46)
- atf-2 (Transcription factor atf-2)
- unc-78 (Actin-interacting protein 1)
- W09D10.5 (N-acetylgalactosaminide beta-1,3-galactosyltransferase)
- pat-4 (Integrin-linked protein kinase homolog pat-4)
- zmp-2 (Matrix metalloproteinase-B)
- cdf-2 (Cation efflux protein cytoplasmic domain-containing protein)
- grdn-1 (Girdin homolog)
- T04B8.5 (Solute carrier family 12 member 9)
- F49E10.2 (Carotenoid oxygenase)
- gly-11 (Putative polypeptide N-acetylgalactosaminyltransferase 11)
- C14H10.3 (Pyridoxal-dependent decarboxylase domain-containing protein 1)
- inx-12 (Innexin-12)
- acn-1 (Inactive angiotensin-converting enzyme-related protein)
- lit-1 (Serine/threonine kinase NLK)
- strm-1 (Sterol 4-C-methyltransferase strm-1)
- cwn-1 (Protein Wnt-1)
- hex-2 (beta-N-acetylhexosaminidase)
- cpt-4 (Choline/carnitine acyltransferase domain-containing protein)
- ugt-65 (NADH dehydrogenase subunit 1;UDP-glucuronosyltransferase)
- rrc-1 (GTPase-activating protein rrc-1)
- osg-1 (Rho guanine nucleotide exchange factor osg-1)
- unc-5 (Netrin receptor unc-5)
- T10H10.2 (Sulfhydryl oxidase)
- alg-1 (Protein argonaute-1)
- dhs-29 (NADP-retinol dehydrogenase)
- C05C8.7 (mannose-6-phosphate isomerase)
- phy-2 (Prolyl 4-hydroxylase subunit alpha-2)
- dpy-18 (Prolyl 4-hydroxylase subunit alpha-1)
- bus-8
- cyn-6 (Peptidyl-prolyl cis-trans isomerase 6)
- F43B10.1 (EF-hand domain-containing protein)
- C14B9.2 (putative protein disulfide-isomerase A4)
- dnj-7 (J domain-containing protein)
- tmc-2 (TMC domain-containing protein;Transmembrane channel-like protein 2)
- mec-8 (RRM domain-containing protein)
- F26A10.2 (C2H2-type domain-containing protein)
- gly-8 (putative N-acetylgalactosaminyltransferase 8)
- alh-3 (10-formyltetrahydrofolate dehydrogenase)
- sym-2 (RNA-binding protein sym-2;RRM domain-containing protein)
- bus-4 (N-acetylgalactosaminide beta-1,3-galactosyltransferase)
- ptrn-1 (Patronin (microtubule-binding protein) homolog)
- ldb-1 (LIM domain-binding protein 1;LIM interaction domain-containing protein)
- lgc-27 (Neurotransmitter-gated ion-channel ligand-binding domain-containing protein)
- T12E12.6 (Peptidase_M1 domain-containing protein)
- grh-1 (GRHL1/CP2 C-terminal domain-containing protein;Grainyhead-like protein 1 homolog;Grh/CP2 DB domain-containing protein)
- Y71G12B.17 (Phosphatidylinositol transfer protein N-terminal domain-containing protein)
- rga-2 (Rho GTPase-activating protein 20)
- madd-2 (E3 ubiquitin-protein ligase TRIM9)
- cpd-1 (Peptidase M14 domain-containing protein)
- blmp-1 (B lymphocyte-induced maturation protein 1 homolog)
- Y73E7A.8 (Mucin-5AC)
- ebp-1 (microtubule End Binding Protein)
- grd-2 (Ground-like domain-containing protein)
- twk-11 (Potassium channel domain-containing protein)
- nhx-9 (putative Na(+)/H(+) antiporter nhx-9)
- moe-3 (CCCH-type zinc finger protein moe-3)
- erd-2.1 (ER lumen protein-retaining receptor erd-2.1)
- cyn-5 (Peptidyl-prolyl cis-trans isomerase 5)
- asd-2 (K Homology domain-containing protein;RNA-binding protein asd-2)
- myrf-1 (Myelin regulatory factor homolog 1, N-terminal)
- let-268 (Procollagen-lysine,2-oxoglutarate 5-dioxygenase)
- dlg-1 (Disks large homolog 1)
- ceh-20 (Homeobox protein ceh-20)
- nab-1 (Neurabin-1)
- eef-1A.2 (Elongation factor 1-alpha)
- nsy-4 (Clc-like protein)
- myrf-2 (Myelin regulatory factor homolog 2, N-terminal)
- lin-42 (PAS domain-containing protein;Period protein homolog lin-42)
- mlt-11 (Papilin)
- zipt-7.2 (Zinc transporter zipt-7.2)
- crt-1 (Calreticulin)
- eps-8 (SAM domain-containing protein;SH3 domain-containing protein)
- peb-1 (FLYWCH-type zinc finger-containing protein peb-1)
- hsp-3 (Heat shock 70 kDa protein C)
- acdh-10 (putative medium-chain specific acyl-CoA dehydrogenase 10, mitochondrial)
- atgp-1 (Aamy domain-containing protein;alpha-glucosidase)
- dpy-11 (Thioredoxin-related transmembrane protein 1)
- bre-1 (GDP-mannose 4,6 dehydratase 1)
- C38H2.2 (Glycoprotein-N-acetylgalactosamine 3-beta-galactosyltransferase 1)
- jmjd-3.1 (JmjC domain-containing protein;Lysine-specific demethylase jmjd-3.1)
- sdha-1 (Succinate dehydrogenase)
- lin-17 (Frizzled-4)
- ptc-3 (Protein patched homolog 3)
- F47B7.2 (Sulfhydryl oxidase)
- R03E9.2 (Glycosyl hydrolase family 63 C-terminal domain-containing protein)
- dpyd-1 (Dihydropyrimidine dehydrogenase)
- chd-3 (Chromodomain-helicase-DNA-binding protein 3 homolog)
- B0198.3 (Protein kinase domain-containing protein)
- K02G10.5 (Solute carrier organic anion transporter family member)
- T06A4.3 (Peptidase M14 domain-containing protein;ShKT domain-containing protein)
- pat-6 (Paralyzed arrest at two-fold protein 6)
- hbl-1 (C2H2-type domain-containing protein;Hunchback-like protein)
- hsd-3 (3-beta hydroxysteroid dehydrogenase/isomerase domain-containing protein)
- pdi-2 (Protein disulfide-isomerase 2)
- uggt-1 (UDP-Glucose Glycoprotein glucosylTransferase)
- inx-13 (Innexin)
- T06A4.1 (Peptidase M14 domain-containing protein;Zinc carboxypeptidase A 1)
- cest-16 (Carboxylesterase type B domain-containing protein)
- ugt-57 (glucuronosyltransferase)
- Y105E8B.9 (Beta-glucuronidase)
- ttyh-1 (Protein tweety homolog 1)
- mig-10 (Abnormal cell migration protein 10)
- cysl-1 (Cysteine synthase 1)
- set-30 (MYND-type domain-containing protein)
- agxt-1 (Alanine--glyoxylate aminotransferase)
- ebax-1 (SWIM-type domain-containing protein)
- calu-1 (EF-hand domain-containing protein;Reticulocalbin-3)
- mboa-1 (O-acyltransferase)
- syd-2 (Liprin-alpha)
- cht-4 (GH18 domain-containing protein)
- Y39G8B.1 (NADP-dependent oxidoreductase domain-containing protein)
- syg-2 (Nephrin;Synaptogenesis protein syg-2)
- dep-1 (Receptor-type tyrosine-protein phosphatase dep-1)
- cest-17 (Carboxylic ester hydrolase)
- F11E6.8 (Protein kinase domain-containing protein;Serine-threonine/tyrosine-protein kinase catalytic domain-containing protein)
- tsp-14 (Tetraspanin-14)
- lipl-6 (Partial AB-hydrolase lipase domain-containing protein)
- lrp-1 (Low-density lipoprotein receptor-related protein)
- inx-5 (Innexin-5)
- pat-9 (C2H2-type domain-containing protein;Zinc finger protein pat-9)
- F13D11.4 (NAD-dependent epimerase/dehydratase domain-containing protein)
- mig-15 (Serine/threonine-protein kinase mig-15)
- R09E10.5 (uncharacterized protein)
- nas-37 (Zinc metalloproteinase nas-37)
